Organism: Mus musculus
Source: Rat Genome Database disease ontology annotations
Evidence codes: IAGP association of genotype and phenotype; ISO sequence orthology

Genes annotated directly (2):
- Vac14 (Vac14 homolog (S. cerevisiae)): ISO from ClinVar PMID:17956977
- Fig4 (FIG4 phosphoinositide 5-phosphatase): IAGP from MouseDO; ISO from CTD; ISO from OMIM; 1 more

Disease: Yunis-Varon syndrome
A syndrome characterized by skeletal defects, including cleidocranial dysplasia and digital anomalies, and severe neurologic involvement with neuronal loss. Enlarged cytoplasmic vacuoles are found in neurons, muscle, and cartilage. It is usually lethal in infancy and has material basis in homozygous or compound heterozygous mutation in the FIG4 gene on chromosome 6q21.
Identifier: DOID:0060589
Synonyms: cleidocranial dysplasia-micrognathia-absent thumbs syndrome; cleidocranial dysplasia with micrognathia, absent thumbs, and distal aphalangia; YVS
Parent terms: is a autosomal recessive disease; is a cleidocranial dysplasia; is a ectodermal dysplasia; is a syndrome; is a Micrognathism; is a Congenital Limb Deformities
